Disease: Dyskinetic syndrome
Species: Homo sapiens
Database: DisGeNET, all sources
UMLS: C0013384
Class: Disease or Syndrome

Score 0.3 or more (7):
- DRD2 (dopamine receptor D2)
- OPRM1 (opioid receptor mu 1)
- HTR2A (5-hydroxytryptamine receptor 2A)
- PDYN (prodynorphin)
- PPP1R1B (protein phosphatase 1 regulatory inhibitor subunit 1B)
- CP (ceruloplasmin)
- MYORG (myogenesis regulating glycosidase)

Score 0.1 to 0.3 (186):
HTR1B, SLC2A1, SLC6A3, ADCY5, LRRK2, PNKD, PRRT2, GRIN2B, EEF1A2, GCDH, PDE10A, CACNA1A, CACNA1B, FOXG1, GRIN2D, KCNA1, KCNMA1, KCNQ2, SLC1A2, SNCA, PRKRA, WARS2, PINK1, UBA5, AARS1,
AGA, ATP1A3, ATP6V1A, BMPR1A, CAMK2B, CLTC, CSTB, DDX3X, DNM1, EIF4G1, FGF12, FTL, GABRB2, GABRB3, GABRG2, B4GALNT1, GBA1, GNAO1, GNAS, GRIK2, GRIN1, MSH6, HNMT, NDST1, KCNA2,
KCNB1, KCNQ3, KRAS, EPCAM, MLH1, MSH2, MT-ATP6, MT-ND1, MT-ND2, MT-ND3, MT-ND4, MT-ND5, MT-ND6, MT-TK, MT-TL1, MT-TV, MT-TW, NDUFB8, NDUFS2, NDUFS4, NDUFS8, NEUROD2, NTRK2, PRKN, PDGFB,
PIGC, PIK3CA, PMS1, PMS2, PODXL, PPP3CA, RPS20, CLIP1, SARS1, SCN2A, SCN3A, SCN8A, ST3GAL3, CDKL5, STXBP1, SURF1, SYT1, TGFBR2, UCHL1, EZR, XK, YWHAG, TUSC3, AP3B2, PRSS12,
CASK, STX16, CRADD, SYNGAP1, SYNJ1, ST3GAL5, PIGQ, AIMP1, MED23, TECR, DNAJC6, SCO2, SLC30A9, DEAF1, KDM5B, MAN1B1, PNKP, PARK7, CNKSR2, TRAK1, FAN1, TNIK, CUX2, DNAJC13, WASHC4,
SZT2, ATP13A2, SLC39A14, FRRS1L, ATXN10, NDUFAF3, PARS2, NECAP1, GIGYF2, WIPI2, CYFIP2, MLH3, HTRA2, DCPS, SLC45A1, NDUFA13, SEPSECS, MECR, CRBN, PIGP, RSRC1, ACTL6B, WWOX, INPP5K, TSPEAR-AS1,
TSPEAR, VPS13C, APTX, CC2D1A, NSUN2, LINS1, VPS35, FMN2, FERRY3, SEMA4A, SIL1, ARV1, MBOAT7, TMEM43, SLC25A22, FBXO31, ZC3H14, DHDDS, PGAP1, EDC3, LMAN2L, TRIM8, MED25, TRAPPC9, PNPT1,
SLC46A1, NUS1, RAB39B, METTL23, DNAJC19, B3GALNT2, SIK1, AFG2A, ARX, SLC13A5, HCN1

Score below 0.1, mostly text-mined (123):
- COMT (catechol-O-methyltransferase)
- BDNF (brain derived neurotrophic factor)
- DRD3 (dopamine receptor D3)
- GCH1 (GTP cyclohydrolase 1)
- LRP2 (LDL receptor related protein 2)
- MCF2L (MCF.2 cell line derived transforming sequence like)
- GRM5 (glutamate metabotropic receptor 5)
- DRD1 (dopamine receptor D1)
- TH (tyrosine hydroxylase)
- MAOB (monoamine oxidase B)
- ADORA2A (adenosine A2a receptor)
- CYP2D6 (cytochrome P450 family 2 subfamily D member 6 (gene/pseudogene))
- PENK (proenkephalin)
- REM1 (RRAD and GEM like GTPase 1)
- ANKK1 (ankyrin repeat and kinase domain containing 1)
- APOE (apolipoprotein E)
- EPHB2 (EPH receptor B2)
- FGF14 (fibroblast growth factor 14)
- MTOR (mechanistic target of rapamycin kinase)
- MEF2C (myocyte enhancer factor 2C)
- PAFAH1B1 (platelet activating factor acetylhydrolase 1b regulatory subunit 1)
- PDC (phosducin)
- PRKCA (protein kinase C alpha)
- PRKCB (protein kinase C beta)
- PRKD1 (protein kinase D1)
- MAPK1 (mitogen-activated protein kinase 1)
- ATXN2 (ataxin 2)
- SOD2 (superoxide dismutase 2)
- YWHAE (tyrosine 3-monooxygenase/tryptophan 5-monooxygenase activation protein epsilon)
- RGS9 (regulator of G protein signaling 9)
- HOMER1 (homer scaffold protein 1)
- SF3B1 (splicing factor 3b subunit 1)
- TET2 (tet methylcytosine dioxygenase 2)
- ASXL1 (ASXL transcriptional regulator 1)
- TSEN54 (tRNA splicing endonuclease subunit 54)
- AOC1 (amine oxidase copper containing 1)
- ACHE (acetylcholinesterase (Yt blood group))
- GRK3 (G protein-coupled receptor kinase 3)
- ALDH1A1 (aldehyde dehydrogenase 1 family member A1)
- ARRB2 (arrestin beta 2)
- CA8 (carbonic anhydrase 8 (inactive))
- CACNA1E (calcium voltage-gated channel subunit alpha1 E)
- CASP1 (caspase 1)
- CD5L (CD5 molecule like)
- CD69 (CD69 molecule)
- CHRNA4 (cholinergic receptor nicotinic alpha 4 subunit)
- CNR1 (cannabinoid receptor 1)
- CSF2 (colony stimulating factor 2)
- CST3 (cystatin C)
- NQO1 (NAD(P)H quinone dehydrogenase 1)
- DLG4 (discs large MAGUK scaffold protein 4)
- DNMT1 (DNA methyltransferase 1)
- DPP6 (dipeptidyl peptidase like 6)
- DRD4 (dopamine receptor D4)
- TOR1A (torsin family 1 member A)
- ECHS1 (enoyl-CoA hydratase, short chain 1)
- EMD (emerin)
- FOSB (FosB proto-oncogene, AP-1 transcription factor subunit)
- FOSL2 (FOS like 2, AP-1 transcription factor subunit)
- FSHMD1A (facioscapulohumeral muscular dystrophy 1A)
- GAD1 (glutamate decarboxylase 1)
- GDNF (glial cell derived neurotrophic factor)
- GFAP (glial fibrillary acidic protein)
- GRK6 (G protein-coupled receptor kinase 6)
- GPX1 (glutathione peroxidase 1)
- GRIN2A (glutamate ionotropic receptor NMDA type subunit 2A)
- GRM4 (glutamate metabotropic receptor 4)
- GSTP1 (glutathione S-transferase pi 1)
- HLA-A (major histocompatibility complex, class I, A)
- NR4A1 (nuclear receptor subfamily 4 group A member 1)
- HTR2C (5-hydroxytryptamine receptor 2C)
- LAMC2 (laminin subunit gamma 2)
- LMNA (lamin A/C)
- LY6E (lymphocyte antigen 6 family member E)
- MAOA (monoamine oxidase A)
- NOS3 (nitric oxide synthase 3)
- OPRL1 (opioid related nociceptin receptor 1)
- SERPINA5 (serpin family A member 5)
- PITX2 (paired like homeodomain 2)
- PMCH (pro-melanin concentrating hormone)
- PNOC (prepronociceptin)
- POLG (DNA polymerase gamma, catalytic subunit)
- POMC (proopiomelanocortin)
- PPP4C (protein phosphatase 4 catalytic subunit)
- MAPK3 (mitogen-activated protein kinase 3)
- PRSS2 (serine protease 2)
- PTN (pleiotrophin)
- PTPN11 (protein tyrosine phosphatase non-receptor type 11)
- RENBP (renin binding protein)
- SGCA (sarcoglycan alpha)
- SHBG (sex hormone binding globulin)
- SKIL (SKI like proto-oncogene)
- SPN (sialophorin)
- SRC (SRC proto-oncogene, non-receptor tyrosine kinase)
- TNF (tumor necrosis factor)
- TPI1 (triosephosphate isomerase 1)
- TRH (thyrotropin releasing hormone)
- UCP2 (uncoupling protein 2)
- VEGFA (vascular endothelial growth factor A)
- NOL3 (nucleolar protein 3)
- TAAR5 (trace amine associated receptor 5)
- LGI1 (leucine rich glioma inactivated 1)
- KMT2B (lysine methyltransferase 2B)
- SIGMAR1 (sigma receptor chaperone 1)
- OGA (O-GlcNAcase)
- CIT (citron rho-interacting serine/threonine kinase)
- RPH3A (rabphilin 3A)
- SBNO2 (strawberry notch homolog 2)
- ARC (activity regulated cytoskeleton associated protein)
- RASD2 (RASD family member 2)
- ATP8A2 (ATPase phospholipid transporting 8A2)
- GPR88 (G protein-coupled receptor 88)
- THAP1 (THAP domain containing 1)
- SBNO1 (strawberry notch homolog 1)
- TWNK (twinkle mtDNA helicase)
- DNER (delta/notch like EGF repeat containing)
- STX1B (syntaxin 1B)
- PDIK1L (PDLIM1 interacting kinase 1 like)
- C9orf72 (C9orf72-SMCR8 complex subunit)
- HEXD (hexosaminidase D)
- BDNF-AS (BDNF antisense RNA)
- MIR543 (microRNA 543)
- LOC107987479 (cytochrome P450 2D6)
